Organism: Mus musculus
Source: Alliance of Genome Resources disease annotations
Evidence codes: IEA electronic annotation

Associated genes (1):
- Kcnj11 (potassium inwardly rectifying channel, subfamily J, member 11): implicated via orthology, IEA based on KCNJ11 (Hsa)

Disease: maturity-onset diabetes of the young type 13
A maturity-onset diabetes of the young that has material basis in heterozygous mutation in the KCNJ11 gene on chromosome 11p15.
Identifier: DOID:0111110
Synonyms: MODY13; MODY type 13
Parent terms: is a maturity-onset diabetes of the young
